Organism: Homo sapiens
Source: Harmonizome dataset Pathway Commons Protein-Protein Interactions
Set type: interacting protein
Association: protein-protein associations from low-throughput or high-throughput protein-protein interaction data
Measurement: association by data aggregation

Genes (639):
RIMS2, RPL6, RBM39, PRDX3, RPS14, RPL7A, CALR, KRT71, IDI2, PCDH9, NISCH, HSP90AA2P, RPL27, HDAC4, U2AF2, TNFRSF8, DDB1, YWHAZ, EWSR1, FUS, H2BC12L, SMARCA5, NCOA3, PDIA6, SYNCRIP,
HNRNPU, SNRPC, PSMB1, LGALS3BP, MIDEAS, SNRPD1, HSDL2, RRP1B, GABARAPL2, RPL10, PRH2, SSBP1, XRN2, UTP6, PRKAA1, RPL7L1, RPS7, SMARCB1, IRS4, KRT24, RPL11, RPL21, HDAC9, CNN3, LPAR2,
RPL10A, AMPD1, SSR4, HADHB, ACSM2B, PURA, ZNF443, ERH, RPF2, ACTB, GMPPA, NUDT21, ESR2, BCL11A, TMEM160, ATF7, RCBTB1, PPP2CA, E2F3, EEF1B2, MKI67, TNRC6B, NAT10, POLR1A, NFKB1,
EEF1G, ZSWIM9, RPS10, ZC3H4, BRIX1, RPS12, CLTC, RPL18A, ZFR, KRT75, ESR1, PTBP1, ARID1A, BAG4, TUBB4B, MYH14, CGN, MOV10, EIF4ENIF1, WDFY3, EXOSC9, ARHGAP35, MED17, OSBPL1A, ZNF638,
HSD17B10, TUFM, CBR3, RSL1D1, PCBP2, CTSA, TARDBP, BCL6, MATR3, FXR2, MYL6, ATXN2L, MYBBP1A, C8orf33, YWHAG, RPL29, RPS2, ATG7, OLA1, RPL37A, RPL19, IPO5, HAT1, TRIB3, SPTLC2,
FLCN, NIP7, H2BC18, RPS15A, KRT6C, GTF2I, DNAH9, HACD3, TTC21B, GSTP1, HNRNPC, LARP1, HSP90AB1, RPL28, HNRNPUL1, HLA-B, RELA, KHSRP, KIF13B, XRCC5, EPS15L1, PRKAG1, RPS3, GABARAP, COIL,
RPS9, RPL23, RFC2, PPARGC1A, PPIA, RPS25, SEMG2, SF3B3, BAZ1A, PCBP1, CDC5L, CAND1, PTPN23, TBL1XR1, PTCD3, YTHDF2, H2AC20, ALB, HSPA9, BMI1, HSPD1, RPL10L, RPL7, AIFM1, TUBB2A,
MSH6, HSPA1L, PIK3CB, H2BC13, RPS6, COA6, HNRNPK, ZNF512B, DDX50, PPP2R1A, SAE1, WBP2, PSMD12, H2AJ, HNRNPL, U2SURP, PARP12, RPL36, CSMD1, DKC1, RO60, PPP1CC, GSN, IGF2BP3, SEC24C,
PRKCI, GAR1, SNRPB, ZFP91, HSPH1, VPS41, EHMT1, HNF1A, SERBP1, TFG, TSR1, H2BC15, ATP5F1A, HNRNPM, LGMN, DNAJA1, DHX15, NCOR2, DNAAF4, DDX3X, RBM28, GTF3C5, YBX1, SLC25A6, HSPA6,
MLLT1, TEFM, H2AC25, MTHFD1, COXFA4, RPL3, NEBL, MED4, ELAVL1, KRT1, KRT13, TAF15, GPC4, RPL15, TUBB1, PIK3CA, NUCLEOLIN, FNIP1, HSF4, CAD, STBD1, H2AC14, CTPS1, PIK3R1, G3BP1,
C1QBP, COPS5, DHX9, SLC25A4, SPEN, HNRNPA0, SRSF1, H2AC12, NIPSNAP2, ATG4B, NPM1, DDX3Y, MCM3, DOK6, NEK9, ENO1, DDX21, CSTB, PUF60, TUBA4A, DDX1, BCKDHA, SNRPE, H2BC11, MTMR6,
EPHB6, DBN1, HSPA8, EEF1A1P5, SRSF7, HP1BP3, H1-10, SNRPG, EEF2, SNRPD3, SEC23B, NUDT16L1, RTRAF, LACTB, TXN, MYH4, KRT16, PRPF19, NOLC1, RPS8, RPS27L, HNRNPDL, RPL18, RPS18, PRKDC,
CACNA1A, HSPA5, UPF1, RPLP2, RPL13, MYLK2, TIA1, LRRC59, EIF6, H1-2, MYH7B, HNRNPA1, EIF2AK2, SEC24B, NUDT1, GNL3, TRAP1, RPLP1, EIF2A, DICER1, BCAS2, RPL17, RPS26, SLC25A3, DROSHA,
CLTCL1, CUL1, H1-0, STAU1, HSP90B1, HSPA1B, KEAP1, IGF2BP1, ADAR, PLRG1, ATP5F1B, NSMAF, RPL36AL, UBC, WNT16, LAMB1, YWHAE, RPL4, YBX3, EXOSC2, AGO2, IGF2BP2, H2AC4, SMO, PRKCZ,
UNC80, SRRM2, SSB, H2BC7, TSR2, RPS20, ALDH3A2, RAB3GAP2, RFC5, NOP56, YAE1, H2AC19, RPL26L1, PCBD1, GPC6, GLA, HNRNPH2, NUP88, POLR1E, RPS16, RPS11, ARG1, FMR1, LYAR, POFUT2,
HNRNPR, RPL24, GTF3C3, GTF3C4, ATP1A2, YWHAQ, EEF1A2, RPS4X, GRSF1, H2BC5, PELP1, DSP, TPI1, SQSTM1, RPL8, RPS13, EXOSC1, CPT1A, ARNT2, YTHDC2, RPLP0, SEC24A, H2BC9, MTREX, SNRNP70,
SMN2, VMAC, KRT14, POM121, SIRT7, HELZ2, BCLAF1, PFN1, SDHB, LLGL1, THOC6, CDKN2AIP, RALY, KRT5, ZMYND8, H4C6, IARS1, H2AC6, KMT2B, SPTAN1, GCC2, RPL14, NXF1, DGAT2L7P, HNRNPF,
SDHA, REL, RPS17, EIF2AK3, RPL23A, HSPE1, KCNH2, PABPC4, ILF3, EIF5A, HSPA4, CPSF1, TEX10, PRDX2, SENP3, LRRK2, UBA52, CNTRL, EBF1, SIN3A, ATG3, H2BC21, MRPS15, RPL31, TRAF3IP3,
MAPK8IP3, ACTBL2, SFPQ, FAU, PWP1, PRKRA, CBS, RPL12, PKP3, RRP1, HNRNPD, RBM10, FTSJ3, TUBA1C, H2AC7, RPL5, GTF3C2, LSM2, MDH2, PABPN1, PDHB, BAIAP2L1, HNRNPH1, KRT9, NEDD4,
HADHA, PABPC1, PLPP3, H2BC26, CHD4, SRSF3, RPL30, PSMC4, TUBB, WDR35, NUP210, NEFH, HNRNPA2B1, FBL, ENO2, KRT10, TCP1, PSME3, LPAR4, RRP12, PLOD1, CCT2, HNRNPAB, ZC3HAV1, DHX57,
SHROOM3, NOP2, ALYREF, EFTUD2, KANK2, SUMO1, TOP1, NCOA7, EXOSC4, CSE1L, HSP90AA1, PANX3, PRPF6, WDR18, RCN2, RPL22, GAPDH, HNRNPA3, PURB, TBC1D15, ZNF510, ELF1, RNMT, SRSF5, RANBP6,
MRPL12, DDX5, RPS5, MPP2, POU2F3, DDX17, PIK3R3, GFAP, NAP1L1, GRWD1, SENP7, BARD1, PDXK, U2AF1, HSD17B4, SRSF10, RTCB, STAU2, RPS23, H2AC13, RRS1, PPRC1, H2BC17, MYO1C, NIPSNAP1,
SEC23A, NFKB2, HNRNPH3, TIAL1, SLK, STK31, SNRPD2, RPS24, RBBP4, PRDX4, KDM2A, WDR6, DUT, RFC1, CUL3, MYH13, AKAP8, UBR3, ACACA, RBMX, ZC3H18, ERCC5, RFC4, H2BC14, TRA2A,
DDX24, TIMM50, SUMO2, YWHAB, PIP, DDX6, CKB, ZC3HAV1L, SNRPA, SPOUT1, SURF6, PRDX1, EEF1A1, XRCC6, HMOX2, LSM1, FASN, EXOSC10, H2BC3, ILF2, YY1, MRPS22, DAP3, DNAJC10, MIF,
PPP2R2B, WDR77, LIMA1, MED1, VHL, RBM14, KRT2, DDX27, H2AZ2, WNK4, KYAT3, SNRNP200, SLC25A5, CWC15, MYH7, H2BC12, PPA1, EIF4A1, UBN1, RBMXL2, NRIP1, KBTBD6, LAS1L, MYO1D, C18orf32,
DHX58, SF3B1, HSPA7, HPRT1, HNRNPCL1, PIK3R2, CPSF6, VIM, DHX30, AHCY, MED23, DAZAP1, HDAC5, SPTBN2

Gene list: NKRF
NFKB repressing factor. This gene encodes a transcriptional repressor that interacts with specific negative regulatory elements to mediate transcriptional repression of certain nuclear factor kappa B responsive genes. The protein localizes predominantly to the nucleolus with a small fraction found in the nucleoplasm and cytoplasm. Alternate splicing results in multiple transcript variants. [provided by RefSeq, Mar 2010] (NCBI Entrez Gene Database, 55922)
Link: http://www.ncbi.nlm.nih.gov/gene/55922
